Organism: Homo sapiens
Source: Enrichr library Rare Diseases AutoRIF Gene Lists
Set type: genes associated with a disease
Resource: https://amp.pharm.mssm.edu/geneshot/

Genes (158):
MSC ALPL NF1 REN SPR CNNM1 GALNT3 SCT ODAPH AMELY COL1A1 IDE CTNNB1 LTBP3 CLCN4 SLC24A1 FAM20C FAM20B CLCN7 SCD TNFSF11 EDA DMD CLDN16 NGFR
CLTC LAMB3 EFS ENAM FGFR1 SOX2 LAMP1 SLC24A4 ACAD8 RECK GJB2 PEX1 COL1A2 DMP1 ATE1 ROGDI MSX1 DSP STIM1 BMP2 GJB6 PCNT WNT10A CNNM2 AMBN
CD63 PREP CKAP4 IK MALL ACADSB DLX4 SLC13A5 DSPP CLDN19 PEX6 CPD DISC1 F9 CBS BMP4 CAPS CAD RUNX2 TP63 ALB SOS1 LAMA3 STIM2 RPE
VAMP2 SMAD3 CLCN5 GJA1 MMP20 AXIN2 PEX14 UBC FGF23 WDR7 APOE ARHGAP6 CLMP MAP3K7 CAST DNA2 CNNM4 AUH GAL HSD17B10 CFTR NOTCH1 FKBP14 PAX9 SRI
KCNJ1 SLC4A4 KLK5 TG SMAD4 ODAM CA2 HP TGFB1 ITGB6 C3 ABCA1 SLC24A5 KRT5 IQCB1 ERG SP6 WDR72 TRPV3 GPI SLC10A7 COL17A1 CACNA1C GPR68 BMPR2
KLK4 TUFT1 ADM ACD HMGCS2 MSX2 CNGA3 BCOR CYP26B1 CIC AMELX AIDA KRT1 HGF LAMC2 AFM ROCK1 DHCR7 AMTN STS FDPS SACK1H POLE ORAI1 ACP4
CYP26C1 KCNJ2 RAB4A DLX3 EGF LARS1 FAM20A RHO

Gene list: Amelogenesis imperfecta
